Organism: Homo sapiens
Source: ChEA3 tissue library, innate immunity
Content: genes co-expressed with the factor in samples of this tissue

Co-expressed genes (300):
CREB1, ZNF217, DSCAML1, MBTD1, JPH3, PTCH1, CADPS2, SMIM15, SMC1A, DHX9, PCDHGC5, IGSF9B, SUDS3, HP1BP3, MSH6, EEF1AKMT2, ZNF138, HHIPL1, ZNF382, LIN9, USP21, HNRNPU, SMARCC1, ZNF616, RTTN,
DPF3, DDHD2, GTF2I, POGZ, DDX42, EGF, TSLIG3B, GPR75, MAPKAPK5, RP11-175P13.3, GSE1, SSRP1, PCDHGB2, BBS1, ZNF48, SNRNP200, DNAJC21, PRKAR1A, PABPC1, HNRNPD, SRP9, TPR, BAZ1B, PHF6, GPHN,
HNRNPUL1, XPO1, EIF4G2, BEND3P1, CTCF, BCL6B, RP11-652G5.2, PRSS2, RP11-73M18.11, MTCO1P56, SLC25A42, OR4K2, RP11-552J9.1, RP11-348M3.6, TEX13D, SUPT16H, CTD-3093B17.2, XTBD1P2, KIF4CP, ADNP, CTC-505O3.1, AC013470.8, MRPS21P9, RP11-59H7.1, AGGF1P10,
RPRD1A, CABP5, RADX, KCNQ5, RP3-455H14.1, RP11-451O13.1, RPL17P37, IGLV3-12, CTB-2L9.1, LMBR1, C9orf43, HNF1B, RP11-363I22.3, HMGN1P8, CNOT6, TSHZ1, RP11-640N20.1, WDR82, ESCO1, FAM194C, TMEM232, PGM5P4, RP11-804F13.2, NSD2, IGLV3-1,
RP11-266L9.3, PUM2, HNRNPA3, PRDM12, SMARCA2, CKAP5, TOPBP1, PCBP2, NCBP1, COPG2, ACBD6, CHAMP1, CSNK2A1, RP11-755J8.1, SLC35E2A, UBE2D3P2, ZMYM3, HNRNPA1, PARP1, ANP32A, ZBTB14, NSD1, CHD4, KDM3B, UBE4B,
TRIM62, ANP32E, MMS19, RP11-192C21.1, HNRNPA2B1, ACACA, RP11-289I10.2, RBM4B, DENR, AKAP11, KLHDC10, ADD1, MTMR8, XPOT, GLG1, RP11-212P7.1, ZHX3, RPL13AP23, IFT80, TAF1, RP11-401N16.2, LARP1, TCF12, NUCKS1, AKIRIN1,
PTPRS, STAU2, RP11-38C17.1, SMARCC2, ZC3H13, DMRTC2, ILF3, EHMT2, TOP2B, MINDY2, EIF4G3, HNRNPR, TCF20, PRSS1, RAD21, NPEPPS, FAM162A, DROSHA, ATXN10, FBXO45, TERF1, LRP8, SEPTIN2, MLEC, AL356289.1,
HDAC2, CBX3, SIN3A, ACTG1, KLHDC2, PRAMENP, UPF2, CTD-2574D22.6, EEF1G, CFAP97, EEF1B2P1, ARID1A, OTUD6B, IPO9, PALB2, CCP110, KPNB1, YWHAZ, IPO8, SOX5, UBFD1, SLC6A16, DCAF7, PRKDC, GRID1,
ANKRD17, SRSF1, PPM1E, SMYD5, DOC2GP, TNPO2, CLASP1, HMGB1, RPL7L1, NKAIN3, POM121L1P, RP11-114F3.2, EXOC2, RERE, ANKZF1, TARDBP, SMARCA4, CHD8, UBE3A, UBE2K, RPRD2, CELF2, RAB6A, GLRB, SEC63,
UNC119B, PPP2R5E, UBTF, TASOR, SF3B2, SLTM, USP13, BIVM-ERCC5, GATAD2B, UBA52P7, CMIP, NKAIN2, LBHD1, CFAP298, GET1, ZNF664, IGHV3-74, FBXW2, SRSF9, SDK2, NONO, UBA5, KAT6B, BCR, CAPRIN1,
CBX5, PKP4, PM20D2, GSK3B, CDK2AP1, HIP1R, ZNF770, ALKBH8, KLHL4, ZNF292, SRPK2, SERBP1, MACROD2, PKM, SLC25A23, EML5, PTMA, C2orf80, LEO1, RP11-345J4.6, PTPN11, WASF1, C9orf40, YLPM1, MSI2,
CCNT1, ZNF678, GNAS, ZNF570, LIX1L, PRSS55, SCRN3, SLC35E2B, ZNF512, CREBZF, MYO6, FAAHP1, CYP3A7, SKA2, OARD1, MGAT3, CHD6, NF1, AARS1, SMC3, RAB40B, TOMM20, ATP2B4, KIAA1143, AGAP2

Transcription factor: TFCP2 (transcription factor CP2)
